microRNA set: Diabetes Mellitus
Species: Homo sapiens
Database: miEAA, HMDD precursor

microRNAs (55):
hsa-mir-15a, hsa-mir-221, hsa-mir-410, hsa-mir-486-1, hsa-mir-145, hsa-mir-19a, hsa-mir-429, hsa-mir-181c, hsa-mir-590, hsa-mir-107, hsa-mir-143, hsa-mir-130a, hsa-mir-424, hsa-mir-155, hsa-mir-186, hsa-mir-494, hsa-mir-17, hsa-mir-31, hsa-mir-149, hsa-mir-185, hsa-mir-342, hsa-mir-130b, hsa-mir-192, hsa-mir-126, hsa-mir-27a,
hsa-mir-147a, hsa-mir-146b, hsa-mir-34a, hsa-mir-214, hsa-mir-503, hsa-mir-204, hsa-mir-29a, hsa-mir-301a, hsa-mir-301b, hsa-mir-33a, hsa-mir-200b, hsa-mir-222, hsa-mir-657, hsa-mir-320a, hsa-mir-497, hsa-mir-20a, hsa-mir-29b-2, hsa-mir-21, hsa-mir-29c, hsa-mir-495, hsa-mir-200a, hsa-mir-122, hsa-mir-200c, hsa-mir-26b, hsa-mir-146a,
hsa-mir-375, hsa-mir-223, hsa-mir-208a, hsa-mir-532, hsa-let-7a-5p
